Transcription factor: STAT4 (signal transducer and activator of transcription 4)
Species: Homo sapiens
Database: ChEA3 tissue library, urinary
Content: genes co-expressed with the factor in samples of this tissue

Co-expressed genes (300):
BACH2 P2RY10 PTPRC TRAT1 IL2RA KCNA3 ADGRG3 PDE4B LRRC37A15P FCMR IKZF1 ITGAL CD96 WIPF1 CYTIP IL18RAP DTHD1 GAPT YWHAQP6 IL7R RP11-572F4.1 GPR171 MRPL53P1 VNN2 CD53
CTD-2370N5.3 P2RY8 MXD1 SAMD3 PIK3R5 ZNF831 SNX20 RASGEF1B PRG4 TMEM71 ELMO2 OR5BB1P GPR65 JAML TRBV25-1 RP11-417N10.5 KLRB1 CPA3 TRBVB LCP2 CXorf65 MCEMP1 RP11-34E5.4 AC092580.2 TRAJ49
LILRB2 POLHP1 CCR2 LSM3P2 STX11 KLRC4-KLRK1 CCRL2 IL2RG SUMO4 TRAF3IP3 RPS16P5 AC019206.1 TRAJ20 TRGV10 GZMB IGHV6-1 AC079781.7 CCR5 CD28 LGALS12 CTD-2017C7.3 TRBV7-9 LYST LCP1 LIPN
RBM4B TRGV7 OR52P1 TRAJ50 AKAP13 ZNF80 RP11-3K24.3 ADGRE3 ALG3P1 MPEG1 TRAJ2 RP11-397E7.1 TRAV12-3 RP11-247I13.6 TRAJ36 RP3-522P13.2 IGKV1-17 CD38 RP5-1174J21.2 CMA1 TRGV5P TRBV6-1 TRAJ16 IGKV1-6 SELL
HNRNPA3P5 RP11-155N3.4 RP11-792A8.3 ACOD1 CDC42SE2 UTS2 SP140 DOCK10 TRAV22 IGHV3-29 OR5B21 SLAMF1 HMGN1P10 RP11-224O19.4 TRBV29OR9-2 AP000925.2 SDCBPP1 ATP6V1G1P6 CCR3 RP11-413E1.2 RP4-742C19.12 OR52P2P RPS2P24 TRAV9-2 GNLY
SLC4A10 OR1J1 CYLD TRAV24 TRAV20 MTCO3P8 RP3-425C14.6 FGR AC011742.3 RP11-558F24.2 OGFOD1P1 GS1-69O6.1 GPR183 CD5 TRBV6-3 TRAJ21 RP11-603B13.1 PGBD4P1 TRAJ11 HNRNPA1P29 LL22NC03-48A11.14 PIK3CG PYHIN5P RPS21P1 IL18R1
FPR1 RP11-700E23.3 OR2G3 TRBV5-1 AQP9 ADGRE1 NLRC4 NPBWR2 TRBV6-2 RP11-813P10.1 AC079199.2 RP11-627K11.3 IL10RA YPEL5P2 RP11-62J1.3 ATP5MFP6 RP11-44K6.5 RP11-388E23.4 MTND4LP11 OR4A8 ELMO1 OR5A1 SIGLEC14 RP11-571F15.2 GLUD1P4
ADORA3 SH2D1B GPR141 GPR68 OR5AR1 RPL5P31 PGAM4P1 NFATC2 MMP8 ZNF863P OR5B12 RP11-56H16.1 SASH3 ITGAX IL16 SLA RPS26P21 RPS7P7 TRAV35 TNFRSF1B RP11-214K3.5 RP11-465I4.3 GRAP2 STARP1 RP4-612B18.3
RP1-281H8.3 TNFAIP3 C9orf153 RP11-116B19.2 CTLA4 SATB1 PRDM2 PTPN22 RAD52 CDC14A TRAJ35 MTCO3P24 LRRC8C RP11-132E11.4 RPL38P1 AC007283.4 SELPLG C5AR1 FMNL1 CACNG1 RP11-548N1.1 RP4-738P11.4 CASKP1 AP000445.2 CTD-2262B20.1
PRSS33 MYADM NDUFB4P10 RPL31P56 RP11-295P22.4 AC006116.13 CTC-287O8.1 RP11-697H9.5 CREM DPEP3 RP11-893G17.4 LRRC18 CTD-2010I16.1 DDI1 AOAH TRBV5-4 NCKAP1L AC128677.3 KRTAP8-1 AC024937.2 MBOAT4 OR51R1P H2AZP6 FOXN3 IL2RB
HIVEP1 KLF3P1 MYB RASSF5 P2RY13 STX8P1 ERN1 KIR2DL4 CXCR1 AC103563.2 RHOH IGKV3D-7 IGHV3-76 TENT5C TRBJ2-7 CLEC2D PLEK TRAJ18 STIM2 SHLD2P2 RNF175 SFR1P1 RP11-481K16.2 TRGVB RP11-397P13.6
RP11-456P18.2 BNIP3P13 RP11-163O19.16 BTK RP11-170L3.4 HSPE1P28 AC069542.1 FCER1G LRRC7 IGHV3-63 SIGLEC9 MTRNR2L7 NFKB1 LRRC10B TREML5P RPL36AP15 SLC12A6 RPL23AP32 RP11-720N19.1 MTCO1P11 EBLN2 RP5-1042K10.12 RP11-176H8.3 ALOX5AP SUMO2P10
